protein targeting
Homo sapiens, miEAA, miRPathDB GO Biological process mature

microRNAs (25):
hsa-miR-1260b, hsa-miR-100-5p, hsa-miR-25-3p, hsa-miR-149-5p, hsa-miR-195-3p, hsa-miR-3678-5p, hsa-miR-615-3p, hsa-miR-452-5p, hsa-miR-22-3p, hsa-miR-221-3p, hsa-miR-4318, hsa-miR-652-3p, hsa-miR-484, hsa-miR-1180-3p, hsa-miR-195-5p, hsa-miR-200a-3p, hsa-miR-423-3p, hsa-miR-16-5p, hsa-miR-186-5p, hsa-miR-331-3p, hsa-miR-16-2-3p, hsa-miR-324-3p, hsa-miR-26a-5p, hsa-miR-92a-3p, hsa-miR-15b-5p
